Organism: Homo sapiens
Source: Enrichr library GO Molecular Function 2026
Set type: genes annotated to a Gene Ontology molecular function
Resource: http://www.geneontology.org/

Genes (540):
ITPR2, HPCAL1, RASGRP1, PIR, S100A10, PLA2G4C, TESC, HPGDS, CRP, MYL11, AMY1C, ASTN2, STK11, DYRK2, TPD52, RCVRN, REG4, AIF1L, TDP2, MVK, PADI4, PDXP, EFHD1, CDK5R1, TTYH3,
CETN3, ITGB1, POSTN, PLA2G4A, GEN1, GCLC, SYT11, SLIT2, CALM2, PGP, HPCAL4, PCDHB8, TOP2A, SRR, THBS4, PRF1, ALPP, OXSR1, RGN, TREX2, CLEC3B, ANKLE1, CISD3, PNLIPRP2, TRPM4,
MAPK12, LATS1, CPNE6, SLC25A23, MT1A, OC90, MT1HL1, PDE2A, ANGEL2, REPS2, SPP1, MT1G, CALML6, AOC3, TSSK3, STIM1, ILK, TTN, MCTP2, PEF1, WRN, LRP2, NLRC4, IDH3G, S100A16,
NUDT5, MYL5, GSS, SPOCK2, GRM7, GNAI1, PI4K2A, CABS1, PAPOLG, ABL2, DXO, THBS1, ADPRH, ABL1, ALPL, GSN, NUDT16, CABP5, CASQ1, CALML5, S100A7A, CALB2, RCN2, PITPNM1, FSCB,
FBP1, ITSN1, LRP1, MOV10L1, DPM1, RUNX1, IDH2, NOL3, MYOF, LMAN1, RRAGC, PITPNM2, MELK, IQGAP1, CABP4, ADCY2, TRPM2, PKD2, EPHX2, HPCA, NIM1K, HSPE1, DYRK3, STIM2, TNNC1,
SLC8A1, ME1, DHX36, PKD2L1, RCN1, S100A9, CILK1, IDH3A, NUDT19, THBS3, ANXA10, CANX, NOAZFP, CETN1, PLA2G2E, MT4, PAPOLA, ITPR3, C1R, FAN1, GUCA1B, DUOX1, RPE, RAN, CPNE1,
F9, PLA2G2A, PRIM1, ANXA8, CD320, ADGRL3, PLA2G4E, GRIN1, CSN2, BNIP2, MYL2, MAST2, REXO2, SNN, NCS1, PLA2G4B, TPM4, IHH, SELP, RASGRP2, TKT, UBA2, AOC1, DNER, HACL1,
MT1M, BRAF, FBN1, CDC123, NRXN1, NME1, CLEC4E, MARK1, NCALD, NUCB2, ATP2B2, SRPK2, SCUBE1, ANXA1, GJB2, PLSCR1, NUAK2, MORC2, IDH1, COLEC11, RPH3A, ITLN1, ERN1, PGM1, PLA2G2D,
STK26, DUT, VSNL1, CAPS, MICU3, TGM3, PDCD6, CANT1, MT1E, SPHK1, CABCOCO1, HSP90B1, CIB1, ASPH, DIS3L2, PINK1, HSPA5, PLOD3, PLA2G4F, AASDHPPT, CHP2, ATP10D, DUOX2, CAMKK2, CIB4,
TESMIN, PCP4, SPOCK3, NDUFAB1, DSC3, NEK6, CABP1, PCDHA7, ATP4A, RAPGEF2, LETM1, APOE, CALML3, PIF1, PLK1, APEX1, MTHFD2, MAP3K6, MMP12, EML1, LCP1, S100A6, PPP3R1, ALOX15B, SELL,
SRPK1, MAP3K20, PADI1, PTMA, SLIT1, MBLAC1, SPARC, DYSF, SLC25A12, PSPH, ALAD, CDHR5, TPPP, STK4, S100A13, ALPI, EFHD2, CALM3, ATP2A2, PGS1, ITGA5, CRACR2A, PLA2G10, S100B, BRSK1,
FIGNL1, TUBB4A, DCTPP1, PLA2G4D, POLQ, NUDT8, TCHH, RCN3, ADAMTS13, FBLN2, S100A8, ENDOG, MSH6, FEN1, CASQ2, RAP2A, NT5C1A, ENPP2, TSSK6, PLA2G5, CETN2, ADGRV1, SLC9A1, SNRK, ERN2,
PLSCR2, AMY1A, SLC39A4, DSG3, STK38, MAP2K7, MTPAP, ESYT2, CLEC4A, NAALADL1, CALB1, CIB2, CABYR, CLGN, PPP3CB, HMGCL, SNTN, BAIAP3, MAN1B1, SCIN, CALR, MAP3K5, CALM1, S100A14, TRIM27,
EFCAB9, ASAH2, S100A11, PCDHA4, GALNT3, S100A3, SDF4, THTPA, LOXL2, NUDT3, BCL2L10, PLSCR3, EXD2, MT2A, RHOT2, S100A12, PLA2G2F, MASP1, S100A7, THG1L, CDC42BPA, DSG1, ASPN, MARK2, CALR3,
SLC25A24, SHH, RHEB, PCLO, CHP1, PRSS3, XYLT2, ENDOV, APCS, SNCB, SLIT3, KCNIP3, MYL10, TSSK4, RAG1, RASGRP3, KCNIP1, AMY2A, RYR1, IRAK3, SCGN, CALML4, OTOF, GLCE, BRSK2,
COMP, ENOSF1, PLA2G1B, STK3, FARSB, KCNIP4, GCA, LTBP4, ENPP3, GUCA1C, RHOT1, SEPTIN4, CDH24, ANXA13, TGM2, SIK3, CLXN, GUCA1A, TRPM5, DSC1, CSGALNACT1, FKBP9, SMOC2, HPRT1, AMY1B,
PITPNM3, GEM, CPSF3, TTYH2, TREX1, CLEC6A, RET, RP2, CPS1, RPEL1, ANXA4, TDG, SNCA, S100G, NT5C3A, CASR, PRTFDC1, OCM, TPT1, NUDT7, VIL1, EFCAB11, POLR2A, PLA2G2C, SIK1,
DSPP, DSG4, POLM, LPL, ARSA, OCM2, SIK2, CDC42BPB, NUDT12, SPARCL1, SLC25A13, DSC2, POLR3A, XXYLT1, IGFBP3, PCK1, S100A1, MMP13, DNASE1L3, ATP2C1, AIF1, PLSCR4, CERK, PCDHB6, TSSK1B,
ITIH1, LIG4, LRRK2, PRKACB, PON1, TNFAIP6, AGRN, OPA1, S100A5, AOAH, OTOL1, IDS, ACVR1C, S100A2, ACER3, FBLN1, MT1F, CIB3, MICU2, PNLIPRP1, CRNN, NELL2, DSG2, MSH2, CDC42BPG,
HRC, MEX3B, S100P, MCTP1, ITPR1, PPP1CA, NOTCH4, ADAM8, CLYBL, DMP1, DNASE1L2, PAM, CAPN1, C2CD5, IDI1, NLK, CALU, FOXK2, ESYT1, PDXK, CDH2, HRG, MT1B, SRI, DHH,
ENPP1, POLR1A, ATP2A1, EXTL3, FER1L5, SYT10, CAPN9, MAN1A1, YDJC, TSSK2, CCDC47, PPP3CA, STK38L, CAPN3, PRSS2, MICU1, IMPA1, EYA2, NUCB1, FARSA, RTN4, MT3, MAN1C1, THBD, CABP2,
MT1X, ESYT3, TUFM, CEMIP2, MAST1, KCNIP2, ADPRS, SYT5, MT1H, PVALB, S100Z, SPOCK1, S100A4, MYL7, HMGCLL1

Set: Metal Ion Binding (GO:0046872)
